PFOCR Pathways 2023
Organism: Homo sapiens
Source: Enrichr
Each entry lists genes read from a pathway figure of a published paper.

CRP, TF, PPARA, TRF, IL18, VCAM1, ICAM1 (PMC2869512 F3)
LCK, CD4, GRB2, CDC42, LAT (PMC2869518 F3)
EGF, BRAF, KRAS, GRB2, EGFR (PMC6287148 F1)
IK, CYLD, CD40, LTBR, TRAF3, TRAF2, RELB (PMC2869521 F3)
FRAT1, FRZB, GSK3B, APC, WIF1 (PMC2871634 F4)
TGFB1, JUN, GADD45B, BDNF, DCX, RAC1 (PMC3721836 F9)
FIS1, GABARAP, OPA1, NBR1, BNIP3L, MFN2, AUP1, MEN1 (PMC2871738 F2)
PINK1, TRAP1, HTRA2, BAX, PARL (PMC2871738 F3)
ZNF711, KDM5C, BDNF, ARX, PHF8, SCN2A, SYN1 (PMC7002875 F8)
MAPK12, LCK, JUN, FOS, REL (PMC2872116 F1)
RHEB, PTEN, TSC2, TSC1, RICTOR, PDK1, MTOR (PMC2872207 F4)
RHEB, TSC2, TSC1, MTOR, C2 (PMC5745837 F7)
SRC, PI3, CXCR5, PTEN, DOCK2 (PMC2873439 F7)
SCD, G6PD, ELOVL6, G6PDX, FAS, PGD (PMC2874080 F2)
BAD, BCL2, BAX, EGFR, MCL1 (PMC2874116 F2)
APP, MECP2, HDAC1, BDNF, SIN3A (PMC6799833 F7)
UVRAG, STIM1, XBP1, HP, BCL2, ULK1, ATF6, MTOR (PMC2877394 F1)
ELF3, RHEB, IGF1, PLD1, MTOR (PMC2877703 F1)
WEE1, XPA, ATM, CLOCK, ATR, ATRIP (PMC2878924 F6)
RAB2A, FGF9, MAK, LRRK2, NOD2, FGFR3, RELB (PMC7791172 F1)
SKI, REN1, NUCLEOLIN, TNF, REN, EGFR (PMC2879143 F4)
EGR1, MYD88, SRC, GRB2, KY, EGFR (PMC2879321 F1)
MUC1, ERBB2, FADD, MUC4, FGFR3 (PMC2879972 F4)
IRS1, PTEN, RICTOR, PDK1, MTOR, PDK2 (PMC2880683 F1)
SHH, FGF10, SPRY2, FGF3, FGF4 (PMC2880865 F8)
ERBB2, ERBB3, AKT1, NRG2, MTOR (PMC2881367 F7)
SFRP2, APC, LRP6, LRP5, DKK3, DKK4 (PMC7654218 F6)
RDH12, ABCA4, RPE, RDH8, RDH5, LRAT, RPE65 (PMC2882531 F1)
ELOVL1, ELOVL2, ELOVL5, ELOVL3, ELOVL4 (PMC2882734 F6)
NOTCH1, HDAC1, E2F1, SUV39H1, E2F4 (PMC2882865 F2)
LAMP2, BCL2, ULK2, ULK1, ATG7, MTOR, ATG12 (PMC3823134 F2)
RHEB, RICTOR, PDK1, EIF4E, MTOR (PMC2883511 F1)
RHEB, PTEN, TSC2, TSC1, RICTOR, MTOR (PMC2884012 F1)
MAP4K3, IRS1, IGFBP6, MTOR, IGF1R (PMC2885424 F7)
RHEB, TSC2, MTOR, AMPH, RIN1 (PMC2885591 F2)
TF, ENAM, NAMPT, NMNAT1, TRF, SIRT1 (PMC2886162 F5)
EGF, PTEN, IGF1, TSC2, TSC1, MTOR (PMC2886325 F3)
ESX1, IFNG, TEK, IRGM, RAB8B (PMC3644824 F2)
SRC, EGF, PTEN, TGFA, GRB2, HBEGF, MTOR (PMC2887084 F1)
LATS2, LATS1, STK3, STK4, LAT (PMC7263368 F5)
